# Inclusion body myopathy with Paget disease of bone and frontotemporal dementia

Organism: Homo sapiens
Source: Enrichr library Jensen DISEASES
Set type: genes associated with a disease
Resource: http://diseases.jensenlab.org/

Genes (9):
- ANKRD13A (ankyrin repeat domain 13A)
- GNE (glucosamine (UDP-N-acetyl)-2-epimerase/N-acetylmannosamine kinase)
- NDUFB6 (NADH:ubiquinone oxidoreductase subunit B6)
- NPLOC4 (NPL4 homolog, ubiquitin recognition factor)
- SMU1 (SMU1 DNA replication regulator and spliceosomal factor)
- SQSTM1 (sequestosome 1)
- TARDBP (TAR DNA binding protein)
- VCP (valosin containing protein)
- VCPKMT (valosin containing protein lysine methyltransferase)
